# PSMD2

Organism: Homo sapiens
Source: miEAA, miRTarBase mature

microRNAs (10):
hsa-let-7e-5p, hsa-miR-186-5p, hsa-miR-200a-3p, hsa-miR-20a-5p, hsa-miR-324-3p, hsa-miR-324-5p, hsa-miR-331-3p, hsa-miR-361-5p, hsa-miR-615-3p, hsa-miR-92a-3p
